ZNF239 (zinc finger protein 239)
Homo sapiens, ChEA3 tissue library, pancreas

Content: genes co-expressed with the factor in samples of this tissue

Co-expressed genes (300):
RP11-564D11.3, HYLS1, CABYR, TYMS, FIGNL1, CDC7, CTPS1, PRIM2, BIRC5, BUB3, RAN, MELK, PRMT3, TBCE, POLR1E, SPDL1, ATIC, HENMT1, ALKBH2, CCT5, OIP5, DHX33, TRIP13, RFC4, RRM2,
CHORDC1, ALG8, FBXO5, RPF2, CDCA8, TFAM, KIF4A, RGS20, CCT6A, TPX2, AURKA, L3HYPDH, PCOLCE2, ALG10, CENPI, ZWINT, CENPA, AUNIP, ADORA2B, TWNK, KIF23, ZNF215, NCAPG2, CIP2A, ZC3HC1,
MRTO4, DDIAS, MSH2, ARHGAP11A, AIRIM, RUVBL1, ERCC6L, NCAPH, KNSTRN, ZNF485, BUB1, TSR1, NOLC1, SHCBP1, DBF4, ECT2, SLC35F2, SLC35G1, DEPDC1, RACGAP1, CDCA5, CENPN, NEMP1, CDCA7, NDC80,
RUMY1, PRIM1, CCNB1, ZNHIT6, GLRX3, MYBL1, PIMREG, DKC1, UBE2T, DPH2, G2E3, HJURP, ZWILCH, SF3A3, SUV39H2, SPAG5, TCP1, MCOLN2, AIMP2, RHEBL1, CCNE1, PPIA, CEP55, MIX23, MRPS35,
UCK2, ANAPC7, HASPIN, RAD51, AFG2B, CHEK1, ACTL6A, NSUN2, PPIH, SFXN4, CSTF2, GINS1, BUB1B, RPUSD4, WDR75, CDC20, ATF5, ASCC1, PWP1, HSF2BP, PRAME, STOML2, ULK4P1, POLR2D, ZW10,
CENPO, MRPL37, ZFP69, DSCC1, HSPD1, RUMY4, UNG, UTP18, LYAR, PSRC1, ERLIN1, LIN9, DSN1, HOXB7, CGAS, BNIP3P11, SNX18P7, NDC1, ALKBH8, KIF2C, SLC25A1P5, PRC1, DLX2, MIR1915HG, TSACC,
DNAJC9, LRPPRC, BCCIP, FAM81A, CBX3, WDR12, MCTS2, INTS7, HSPA8, RPA1, RP11-381E24.4, MRPL11, CCT4, NOC3L, SH2D5, TMEM81, DNA2, USP39, IMMT, RFC5, ZNF878, EME1, EBNA1BP2, RP3-468K18.6, WDR76,
ORC1, FAM216A, RBFA, SMS, DTL, PARPBP, RUMY2, UTP14A, CCT3, PNO1, PCNA, DCTPP1, C12orf56, NCBP2, CKAP2, SGO2, AC004381.6, TIMM50, ALG6, EIF3EP1, RPE, MTFR2, YARS2, CENPH, C5orf34,
NUP37, KIF20A, MT1A, KIF11, RAD54L, ANLN, NPM1, PDCD2L, RFC2, TOE1, HMX2, TAF1A, EIF3J, MRPS12, EIF3K, GEMIN4, FOXO1B, GLMN, DAP3, RP11-23J9.7, CKS1B, RNASEH2A, EXO1, KPNA2, HERC4,
B4GALNT1, GBX2, C1QBP, OTUD6B, CCNA2, PHB1, PAF1, ADSL, ELMOD1, SLC25A15, CEP85, FBXO43, ZFP69B, RPP40, LTV1, ERI2, STIL, FAM86JP, NCAPG, RP11-381E24.1, RAET1K, URB2, TOPBP1, TRAIP, MCM10,
PRMT5, RMI1, CDK1, RAD54B, RFC3, CCT2, NIP7, PLK4, SUPV3L1, EIF3I, PSMD4, JPT1, DUXAP8, CNOT9, COQ2, ALYREF, BANF1, CEP57L1, CCDC28A-AS1, CYCS, SMNDC1, ZMYM1, RRS1, PSMA4, INTS13,
WRAP53, MRPL15, GEMIN5, STAMBPL1, DLX1, DCAF13, ABCF2, NOP58, TIMM8A, CDCA4, HNRNPF, PNPT1, AC069282.6, AURKB, NHEJ1, QTRT2, CKAP2L, PLK1, PSMC4, NF2, NIFK, NUDT1, DLGAP5, AC083899.3, CENPL
